ITIH5
Homo sapiens, miEAA, NPInter mature

microRNAs (11):
hsa-miR-100-3p, hsa-miR-105-3p, hsa-miR-1915-3p, hsa-miR-2355-5p, hsa-miR-3065-3p, hsa-miR-3128, hsa-miR-330-3p, hsa-miR-4314, hsa-miR-454-3p, hsa-miR-518a-3p, hsa-miR-527
